Organism: Pseudomonas aeruginosa PAO1
Source: Gene Ontology annotations
Aspect: molecular function
Evidence codes: IBA biological aspect of ancestor; IEA electronic annotation

Genes annotated directly (1):
- mpl (UDP-N-acetylmuramate:L-alanyl-gamma-D-glutamyl-meso-diaminopimelate ligase): enables, IEA; IBA

GO term: UDP-N-acetylmuramate-L-alanyl-gamma-D-glutamyl-meso-2,6-diaminoheptanedioate ligase activity
Catalysis of the reaction: ATP + UDP-N-acetyl-alpha-D-muramate + L-alanyl-gamma-D-glutamyl-meso-2,6-diaminoheptanedioate = ADP + phosphate + UDP-N-acetylmuramoyl-L-alanyl-gamma-D-glutamyl-meso-2,6-diaminoheptanedioate.
Identifier: GO:0106418
Parent terms: is a acid-amino acid ligase activity
